Organism: Mus musculus
Source: Alliance of Genome Resources disease annotations
Evidence codes: IEA electronic annotation

Associated genes (1):
- Alg2 (ALG2 alpha-1,3/1,6-mannosyltransferase): implicated via orthology, IEA based on ALG2 (Hsa)

Disease: congenital disorder of glycosylation Ii
A congenital disorder of glycosylation I that is characterized by iris coloboma, cataract, infantile spasms, developmental delay and abnormal coagulation factors and has material basis in compound heterozygous mutation in the ALG2 gene on chromosome 9q22.
Identifier: DOID:0080561
Synonyms: ALG2-CONGENITAL DISORDER OF GLYCOSYLATION; CDG1I; CDG Ii; CDGIi; congenital disorder of glycosylation 1i; congenital disorder of glycosylation type 1I
Parent terms: is a congenital disorder of glycosylation type I; is a autosomal recessive disease
